ABCC4
Homo sapiens, Harmonizome dataset Pathway Commons Protein-Protein Interactions

ATP-binding cassette, sub-family C (CFTR/MRP), member 4. The protein encoded by this gene is a member of the superfamily of ATP-binding cassette (ABC) transporters. ABC proteins transport various molecules across extra- and intra-cellular membranes. ABC genes are divided into seven distinct subfamilies (ABC1, MDR/TAP, MRP, ALD, OABP, GCN20, White). This protein is a member of the MRP subfamily which is involved in multi-drug resistance. This family member plays a role in cellular detoxification as a pump for its substrate, organic anions. It may also function in prostaglandin-mediated cAMP signaling in ciliogenesis. Alternative splicing of this gene results in multiple transcript variants. [provided by RefSeq, Sep 2014] (NCBI Entrez Gene Database, 10257)

Link: http://www.ncbi.nlm.nih.gov/gene/10257
Set type: interacting protein
Association: protein-protein associations from low-throughput or high-throughput protein-protein interaction data
Measurement: association by data aggregation

Genes (55):
- PRNP (prion protein (Kanno blood group))
- LAMP2 (lysosome associated membrane protein 2)
- CD40 (CD40 molecule)
- SLC12A2 (solute carrier family 12 member 2)
- PDZK1 (PDZ domain containing 1)
- MYC (MYC proto-oncogene, bHLH transcription factor)
- HAX1 (HCLS1 associated protein X-1)
- TMEM87A (transmembrane protein 87A)
- BSG (basigin (Ok blood group))
- PACC1 (proton activated chloride channel 1)
- MPZL1 (myelin protein zero like 1)
- MAX (MYC associated transcriptional regulator X)
- PTPRJ (protein tyrosine phosphatase receptor type J)
- TSPAN3 (tetraspanin 3)
- SLC11A2 (solute carrier family 11 member 2)
- SLC7A1 (solute carrier family 7 member 1)
- ERBIN (erbb2 interacting protein)
- SLC43A3 (solute carrier family 43 member 3)
- SCARB2 (scavenger receptor class B member 2)
- SYPL1 (synaptophysin like 1)
- SLC3A2 (solute carrier family 3 member 2)
- IL13RA2 (interleukin 13 receptor subunit alpha 2)
- SNX27 (sorting nexin 27)
- SNTA1 (syntrophin alpha 1)
- NHERF1 (NHERF family PDZ scaffold protein 1)
- HGSNAT (heparan-alpha-glucosaminide N-acetyltransferase)
- LAMP1 (lysosome associated membrane protein 1)
- CFTR (CF transmembrane conductance regulator)
- NPTN (neuroplastin)
- GLMP (glycosylated lysosomal membrane protein)
- SLC9A7 (solute carrier family 9 member A7)
- FAP (fibroblast activation protein alpha)
- EMP1 (epithelial membrane protein 1)
- NPC1 (NPC intracellular cholesterol transporter 1)
- ICAM2 (intercellular adhesion molecule 2)
- SPPL2A (signal peptide peptidase like 2A)
- MPZL2 (myelin protein zero like 2)
- CD59 (CD59 molecule (CD59 blood group))
- PLPP2 (phospholipid phosphatase 2)
- SLC29A1 (solute carrier family 29 member 1 (Augustine blood group))
- SLCO3A1 (solute carrier organic anion transporter family member 3A1)
- SLC46A1 (solute carrier family 46 member 1)
- SLC36A4 (solute carrier family 36 member 4)
- ATP6V0A2 (ATPase H+ transporting V0 subunit a2)
- UBC (ubiquitin C)
- CD63 (CD63 molecule)
- EMP3 (epithelial membrane protein 3 (MAM blood group))
- ADGRL4 (adhesion G protein-coupled receptor L4)
- TMEM181 (transmembrane protein 181)
- NHERF2 (NHERF family PDZ scaffold protein 2)
- ATP1B3 (ATPase Na+/K+ transporting subunit beta 3)
- LNPEP (leucyl and cystinyl aminopeptidase)
- SLC15A4 (solute carrier family 15 member 4)
- CLDND1 (claudin domain containing 1)
- CD47 (CD47 molecule)
